Relations of Homo sapiens LCN12 in curated interaction databases, through Pathway Commons

LCN12 interacts with HSPA5 (BioGRID) [PMID 33961781]; MYC (IntAct) [PMID 21150319]; REST (BioGRID) [PMID 27976729].